Set: ATENOLOL
Species: Homo sapiens
Database: Harmonizome dataset DGIdb Drug Targets 2026
Description: An ethanolamine compound having a (4-carbamoylmethylphenoxy)methyl group at the 1-position and an N-isopropyl substituent. (Chemical Entities of Biological Interest Ontology, CHEBI_2904)
Link: https://dgidb.org/results?searchType=drug&searchTerms=ATENOLOL
Set type: drug
Association: protein-drug associations by data aggregation and curation
Measurement: association by data aggregation

Genes (36):
STN1 ARAP1 RRP1B GALNT2 TBX2 PROX1 SLC4A1 SNX9 ACY3 DPYS PLEKHH2 OR10P1 ZMAT4 LRRC15 SLC25A31 ALDH1A2 FTO PAH PLA2G4A GRK4 GJA1 LDLR PRKCB NR1H3 PTH
ADRB1 CACNA1C TGFB1 BAX PPARA ADRA2A PTGS2 ABCB1 ADRA2C ADRB2 KCNH2
